microRNA set: GO0035098 esc e z complex
Species: Mus musculus
Database: miEAA, miRWalk GO mature

microRNAs (14):
mmu-miR-136-5p mmu-miR-137-3p mmu-miR-155-5p mmu-miR-15a-5p mmu-miR-17-5p mmu-miR-19b-3p mmu-miR-200b-3p mmu-miR-214-3p mmu-miR-26a-5p mmu-miR-301b-3p mmu-miR-340-5p mmu-miR-425-5p mmu-miR-7b-5p mmu-miR-9-5p
